# rno-miR-320-5p

Organism: Rattus norvegicus
Source: miRDB v6.0
Method: targets predicted by MirTarget, scored from 50 to 100; a score above 80 is most likely real

Predicted targets, score 80 to 90 (31):
- Ccnd1 (cyclin D1)
- Cdk2 (cyclin dependent kinase 2)
- Col1a2 (collagen type I alpha 2 chain)
- Ddb1 (damage-specific DNA binding protein 1)
- Elk3 (ETS transcription factor ELK3)
- Fam163a (family with sequence similarity 163, member A)
- Fkbp5 (FKBP prolyl isomerase 5)
- Gins3 (GINS complex subunit 3)
- Gzf1 (GDNF-inducible zinc finger protein 1)
- Lrp1b (LDL receptor related protein 1B)
- Lurap1 (leucine rich adaptor protein 1)
- Mapk9 (mitogen-activated protein kinase 9)
- Nop16 (NOP16 nucleolar protein)
- Padi1 (peptidyl arginine deiminase 1)
- Pipox (pipecolic acid and sarcosine oxidase)
- Plxna2 (plexin A2)
- Ralgapb (Ral GTPase activating protein non-catalytic subunit beta)
- Rps27a (ribosomal protein S27a)
- Sike1 (suppressor of IKBKE 1)
- Slc1a6 (solute carrier family 1 member 6)
- Slc2a1 (solute carrier family 2 member 1)
- Slc2a12 (solute carrier family 2 member 12)
- Slco2b1 (solute carrier organic anion transporter family, member 2b1)
- Sspn (sarcospan)
- Sstr3 (somatostatin receptor 3)
- Tmem178b (transmembrane protein 178B)
- Ttc7b (tetratricopeptide repeat domain 7B)
- Vipr1 (vasoactive intestinal peptide receptor 1)
- Vkorc1 (vitamin K epoxide reductase complex, subunit 1)
- Xkr6 (XK related 6)
- Zbtb20 (zinc finger and BTB domain containing 20)

Predicted targets, score 90 to 100 (9):
Ccny Sox4 Glrx Insr C5h1orf174 Myo9b Grb10 Zfp384 Xkr7

Transcript models since retired from RefSeq, score 80 or more (1):
- NM_001037364
